Organism: Homo sapiens
Source: Probes & Drugs

Targets (4):
- POLB (DNA polymerase beta): biochemical pActivity 4.5
- MAPT (microtubule associated protein tau): biochemical pActivity 5.95
- THRB (thyroid hormone receptor beta): biochemical pActivity 5.2
- LMNA (lamin A/C): biochemical pActivity 7.4

Compound: PD229526
